Organism: Mus musculus
Source: miEAA, GO Annotations indirect mature

microRNAs (14):
mmu-miR-136-5p mmu-miR-19b-3p mmu-miR-24-3p mmu-miR-301b-3p mmu-miR-30e-5p mmu-miR-34b-5p mmu-miR-362-5p mmu-miR-466d-5p mmu-miR-466i-5p mmu-miR-466k mmu-miR-466l-5p mmu-miR-541-5p mmu-miR-758-3p mmu-miR-7b-5p

microRNA set: histone H4K20 methyltransferase activity (GO:0042799)
